Organism: Homo sapiens
Source: Enrichr library lncHUB lncRNA Co-Expression
Set type: genes whose expression correlates most with the named gene across public RNA-seq samples
Resource: https://amp.pharm.mssm.edu/lnchub/

Genes (100):
- NXF5 (nuclear RNA export factor 5)
- KCNE5 (potassium voltage-gated channel subfamily E regulatory subunit 5)
- POMK (protein O-mannose kinase)
- ZNF292 (zinc finger protein 292)
- CNTN3 (contactin 3)
- DNAH14 (dynein axonemal heavy chain 14)
- ELOA3P (elongin A3, pseudogene)
- RNF150 (ring finger protein 150)
- PABPC4L (poly(A) binding protein cytoplasmic 4 like)
- ZNF714 (zinc finger protein 714)
- SPACA1 (sperm acrosome associated 1)
- ADAM20 (ADAM metallopeptidase domain 20)
- OR2B2 (olfactory receptor family 2 subfamily B member 2)
- ZMYM2 (zinc finger MYM-type containing 2)
- TAS2R30 (taste 2 receptor member 30)
- NXF2B (nuclear RNA export factor 2B)
- ZNF260 (zinc finger protein 260)
- BBS4 (Bardet-Biedl syndrome 4)
- GAB4 (GRB2 associated binding protein family member 4)
- PIGW (phosphatidylinositol glycan anchor biosynthesis class W)
- ZNF91 (zinc finger protein 91)
- ZNF736 (zinc finger protein 736)
- TXNDC8 (thioredoxin domain containing 8)
- RPAP2 (RNA polymerase II associated protein 2)
- ZNF124 (zinc finger protein 124)
- ADAM32 (ADAM metallopeptidase domain 32)
- TRPM7 (transient receptor potential cation channel subfamily M member 7)
- NXF2 (nuclear RNA export factor 2)
- TAS2R50 (taste 2 receptor member 50)
- USP34 (ubiquitin specific peptidase 34)
- INTS6 (integrator complex subunit 6)
- MYO7B (myosin VIIB)
- ZNF780A (zinc finger protein 780A)
- CATSPERG (catsper channel auxiliary subunit gamma)
- SPATS1 (spermatogenesis associated serine rich 1)
- FAM227A (family with sequence similarity 227 member A)
- FAT3 (FAT atypical cadherin 3)
- ANKRD30BL (ankyrin repeat domain 30B like)
- AGO3 (argonaute RISC catalytic component 3)
- FSIP2 (fibrous sheath interacting protein 2)
- ARHGAP5 (Rho GTPase activating protein 5)
- TNRC6B (trinucleotide repeat containing adaptor 6B)
- OR52D1 (olfactory receptor family 52 subfamily D member 1)
- GPATCH2L (G-patch domain containing 2 like)
- IFI30 (IFI30 lysosomal thiol reductase)
- HOOK3 (hook microtubule tethering protein 3)
- ERVV-2 (endogenous retrovirus group V member 2, envelope)
- TIA1 (TIA1 cytotoxic granule associated RNA binding protein)
- ZNF114 (zinc finger protein 114)
- HAPSTR1 (HUWE1 associated protein modifying stress responses)
- PXT1 (peroxisomal testis enriched protein 1)
- ZNF460 (zinc finger protein 460)
- BAAT (bile acid-CoA:amino acid N-acyltransferase)
- MBD5 (methyl-CpG binding domain protein 5)
- ZNF717 (zinc finger protein 717)
- CPLANE1 (ciliogenesis and planar polarity effector complex subunit 1)
- OR51M1 (olfactory receptor family 51 subfamily M member 1)
- ZDHHC3 (zDHHC palmitoyltransferase 3)
- PRSS38 (serine protease 38)
- BZW2 (basic leucine zipper and W2 domains 2)
- TCP11X2 (t-complex 11 family, X-linked 2)
- EBLN2 (endogenous Bornavirus like nucleoprotein 2)
- PLEKHG1 (pleckstrin homology and RhoGEF domain containing G1)
- H2BW2 (H2B.W histone 2)
- TAS2R13 (taste 2 receptor member 13)
- ANKRD61 (ankyrin repeat domain 61)
- TBL1XR1 (TBL1X/Y related 1)
- ZNF790 (zinc finger protein 790)
- TAS2R31 (taste 2 receptor member 31)
- DGKH (diacylglycerol kinase eta)
- ZNF730 (zinc finger protein 730)
- RFX3 (regulatory factor X3)
- CACUL1 (CDK2 associated cullin domain 1)
- P2RX3 (purinergic receptor P2X 3)
- ZNF81 (zinc finger protein 81)
- SYT14 (synaptotagmin 14)
- ZNF724 (zinc finger protein 724)
- PASD1 (PAS domain containing repressor 1)
- MAK (male germ cell associated kinase)
- OR51B6 (olfactory receptor family 51 subfamily B member 6)
- MAP9 (microtubule associated protein 9)
- ZNF852 (zinc finger protein 852)
- GJA9 (gap junction protein alpha 9)
- ZNF644 (zinc finger protein 644)
- OTUD4 (OTU deubiquitinase 4)
- ZSCAN23 (zinc finger and SCAN domain containing 23)
- PHACTR2 (phosphatase and actin regulator 2)
- PAH (phenylalanine hydroxylase)
- GYPE (glycophorin E (MNS blood group))
- C6orf163 (chromosome 6 open reading frame 163)
- OR52E5 (olfactory receptor family 52 subfamily E member 5)
- TYW5 (tRNA-yW synthesizing protein 5)
- ZNF518A (zinc finger protein 518A)
- GNRHR (gonadotropin releasing hormone receptor)
- CCDC30 (coiled-coil domain containing 30)
- SPATA12 (spermatogenesis associated 12)
- ZNF519 (zinc finger protein 519)
- UBE2U (ubiquitin conjugating enzyme E2 U)
- REV3L (REV3 like, DNA directed polymerase zeta catalytic subunit)
- RBM12B (RNA binding motif protein 12B)

Gene list: LINC01673
